PMC6547541-13059 2019 1713 MOESM2 ESM.xlsx-Eig UP-Unnamed 9
Homo sapiens, Enrichr library Rummagene signatures

Study: PMC6547541
Set type: gene sets mined from supplementary tables of open-access papers
Resource: https://rummagene.com/

Labelled up (179):
NFASC, TUBB4A, RALY, ABHD11, RGS3, UNC13A, TMSB4X, CCL20, MEIS3, SCNN1A, POC1B-GALNT4, ARHGAP27, GNAO1, CELF4, HLA-DMB, SPTBN4, KCNMA1, MESP2, GRB7, OSGIN1, CITED4, RIPPLY2, ADORA2B, NR6A1, RAB26,
TRIOBP, NEUROD1, CTSH, C6, DBNDD1, CNTN1, GCOM1, DNM2, DDX25, LGALS9, SIGIRR, RASSF9, KCNQ4, CELF6, DEFB1, LRRC8E, UGT2B10, HLA-DRB5, ZBTB42, SV2A, PIGR, DUSP26, FGD2, SULT1C4, ARHGAP8,
ACSF2, CLDN4, GSTP1, HLA-DQB1, UGT2B28, EDN2, DUSP1, RIMBP2, NOVA1, TMPRSS3, LGALS9B, AMOTL2, SYP, KCNJ16, HLA-DRB1, RUNDC3A, TESC, SLC47A1, ANKRD9, UGT2B17, NIPAL1, ALDH3B2, UGT2B11, STAP2, HSPG2,
NIBAN2, MYZAP, FAHD1, BSN, EPS8L3, EPHB6, SPNS2, RCC2, HLA-DOA, NCK2, RHBDL2, IFIT2, GPR108, PRSS21, UGT2B7, DNM1, HLA-DRB3, GMNN, RGS11, POLR2M, CELF3, SYT7, RHBDF1, AP3B2, SFRP5,
SULT1C3, TMEM63A, UGT2B15, HLA-DRB4, BIK, NKX2-2, PTPRN, HAGHL, ANKH, MYT1L, LGALS9C, SRF, SCHIP1, LPCAT2, PF4V1, MTFP1, TSPYL2, ZFP36L2, TRIM6, ENPP2, GALNT4, B4GALT1, ACSL5, MUC20, SSH3,
VEPH1, DCTPP1, KRT8, PF4, SBK1, PYCARD, VWC2L, SLC38A3, IFITM3, PSME1, MEIS3P2, GATM, RGMA, WFS1, RRAS, MYT1, PROM2, CACNA1A, LARP1, MGAT4B, WDR72, ALDH16A1, CAMK2B, TMEM139, CIITA,
MEIS3P1, PSD, CLDN14, PPP1R14B, HLA-DRA, SHMT1, IFITM2, TXN, EFNA1, UGT2B4, CHAF1B, RILP, PRSS22, SLC47A2, TAX1BP3, FZD8, LIN7B, PADI3, CBX2, BCAS1, GSTK1, HLA-DQB2, CD74, TMC6, POU2F3,
IER2, DAB2IP, CYP2C18, FRMD3
